positive regulation of protein maturation
Homo sapiens, Harmonizome dataset GO Biological Process Annotations 2023

Link: http://amigo.geneontology.org/amigo/term/GO_1903319
Set type: biological process
Association: gene-biological process associations from curated gene annotations
Measurement: association by literature curation

Genes (12):
ASTL, TNP2, NLRC4, ANGPTL8, TNP1, CCBE1, ADAM8, TFR2, NKD2, RHBDD1, BAG2, SOX4
